Organism: Homo sapiens
Source: CellMarker 2.0
Tissue: Brain
Condition: normal

Marker genes (1):
- CD163 (CD163 molecule): experiment (PMID 34619763)

Cell type: Border-associated macrophage, Brain
Papers: A genetic link between risk for Alzheimer's disease and severe COVID-19 outcomes via the OAS1 gene. Brain : a journal of neurology 2021 (PMID 34619763)
